n-acetylglucosamine metabolic process
Homo sapiens, Harmonizome dataset GO Biological Process Annotations

The chemical reactions and pathways involving N-acetylglucosamine. The D isomer is a common structural unit of glycoproteins in plants, bacteria and animals; it is often the terminal sugar of an oligosaccharide group of a glycoprotein. (Gene Ontology, GO_0006044)

Link: http://amigo.geneontology.org/amigo/term/GO:0006044
Set type: biological process
Association: gene-biological process associations from curated gene annotations
Measurement: association by literature curation

Genes (16):
EXTL2, CHST5, NANP, CHST4, GNPDA1, OGA, RENBP, GNPDA2, GNE, CHST7, NAGK, GNPNAT1, LARGE1, AMDHD2, CHST2, CHST6
